embryo development ending in birth or egg hatching (GO:0009792)
Homo sapiens, miEAA, GO Annotations indirect mature

microRNAs (443):
hsa-miR-127-5p, hsa-miR-3194-5p, hsa-miR-186-3p, hsa-miR-6860, hsa-miR-429, hsa-miR-4722-5p, hsa-miR-3175, hsa-miR-548ap-3p, hsa-miR-499a-5p, hsa-miR-18a-5p, hsa-miR-8061, hsa-miR-5587-5p, hsa-miR-3688-5p, hsa-miR-6081, hsa-miR-6877-3p, hsa-miR-6876-5p, hsa-miR-510-3p, hsa-miR-200a-3p, hsa-miR-6751-3p, hsa-miR-6515-3p, hsa-miR-29b-3p, hsa-miR-8069, hsa-miR-4665-5p, hsa-miR-6511a-3p, hsa-miR-3912-5p,
hsa-miR-548aw, hsa-miR-183-5p, hsa-miR-4715-3p, hsa-miR-3161, hsa-miR-1297, hsa-miR-4791, hsa-miR-1285-3p, hsa-miR-6842-3p, hsa-miR-4537, hsa-miR-491-5p, hsa-miR-378d, hsa-miR-4779, hsa-miR-4281, hsa-miR-149-3p, hsa-miR-4525, hsa-miR-137-3p, hsa-miR-1207-5p, hsa-miR-6889-3p, hsa-miR-202-3p, hsa-miR-6754-3p, hsa-miR-3679-3p, hsa-let-7a-5p, hsa-miR-328-5p, hsa-miR-6511b-3p, hsa-miR-148a-3p,
hsa-miR-483-3p, hsa-miR-6769a-5p, hsa-miR-3150a-3p, hsa-miR-6165, hsa-miR-6503-3p, hsa-miR-125b-5p, hsa-miR-6798-5p, hsa-miR-1305, hsa-miR-1909-3p, hsa-miR-23a-5p, hsa-miR-1236-3p, hsa-miR-3176, hsa-miR-6721-5p, hsa-miR-3621, hsa-miR-455-3p, hsa-miR-4661-3p, hsa-miR-378c, hsa-miR-23a-3p, hsa-miR-3922-3p, hsa-miR-637, hsa-miR-6858-3p, hsa-miR-4521, hsa-miR-6845-3p, hsa-miR-631, hsa-miR-653-5p,
hsa-miR-6883-5p, hsa-miR-4505, hsa-miR-4675, hsa-miR-6823-3p, hsa-miR-4324, hsa-miR-570-3p, hsa-miR-6841-5p, hsa-miR-6809-3p, hsa-miR-378i, hsa-miR-4446-3p, hsa-miR-103a-3p, hsa-miR-125a-5p, hsa-miR-4524a-3p, hsa-miR-4524a-5p, hsa-miR-4728-5p, hsa-miR-218-5p, hsa-miR-18a-3p, hsa-miR-6769b-5p, hsa-miR-3689b-5p, hsa-miR-145-5p, hsa-miR-2681-5p, hsa-miR-32-3p, hsa-miR-574-5p, hsa-miR-1277-5p, hsa-miR-3613-3p,
hsa-miR-6784-3p, hsa-miR-1183, hsa-miR-16-5p, hsa-miR-5698, hsa-miR-6825-5p, hsa-miR-4433b-3p, hsa-miR-6505-5p, hsa-miR-4708-5p, hsa-miR-6722-3p, hsa-miR-6838-5p, hsa-let-7g-5p, hsa-miR-939-5p, hsa-miR-7843-3p, hsa-miR-3150b-3p, hsa-miR-3154, hsa-miR-378e, hsa-miR-3202, hsa-miR-6893-5p, hsa-miR-23b-5p, hsa-miR-1915-3p, hsa-miR-3689f, hsa-miR-30c-5p, hsa-miR-4685-5p, hsa-miR-320a-3p, hsa-miR-27a-3p,
hsa-miR-2114-3p, hsa-miR-4446-5p, hsa-miR-657, hsa-miR-3685, hsa-miR-4652-5p, hsa-miR-765, hsa-miR-4768-5p, hsa-miR-6763-5p, hsa-miR-8058, hsa-miR-141-3p, hsa-miR-940, hsa-miR-10b-5p, hsa-miR-1182, hsa-miR-376c-3p, hsa-miR-3127-3p, hsa-miR-26a-5p, hsa-miR-3690, hsa-miR-6088, hsa-miR-3652, hsa-miR-128-3p, hsa-miR-605-3p, hsa-miR-195-5p, hsa-miR-5590-3p, hsa-miR-2355-3p, hsa-miR-6843-3p,
hsa-miR-548q, hsa-miR-2277-3p, hsa-miR-6885-5p, hsa-miR-1343-5p, hsa-miR-375-3p, hsa-miR-5008-3p, hsa-miR-6791-5p, hsa-miR-297, hsa-miR-138-5p, hsa-miR-548z, hsa-miR-3662, hsa-miR-4467, hsa-miR-21-3p, hsa-miR-1468-3p, hsa-miR-3611, hsa-let-7b-5p, hsa-miR-1-3p, hsa-miR-4784, hsa-miR-5189-5p, hsa-miR-7109-5p, hsa-miR-495-5p, hsa-miR-4644, hsa-miR-4302, hsa-miR-1275, hsa-miR-8079,
hsa-miR-8062, hsa-miR-99b-5p, hsa-miR-376a-5p, hsa-miR-23b-3p, hsa-miR-3919, hsa-miR-384, hsa-miR-4261, hsa-let-7i-5p, hsa-miR-335-5p, hsa-miR-6867-5p, hsa-miR-331-3p, hsa-miR-383-3p, hsa-miR-142-3p, hsa-miR-92a-2-5p, hsa-miR-548g-5p, hsa-miR-148a-5p, hsa-miR-107, hsa-miR-6847-3p, hsa-miR-6773-5p, hsa-miR-4727-5p, hsa-miR-378h, hsa-miR-630, hsa-miR-3661, hsa-miR-6509-5p, hsa-miR-7162-3p,
hsa-miR-642a-3p, hsa-miR-424-5p, hsa-miR-4760-5p, hsa-miR-4458, hsa-let-7d-3p, hsa-miR-130a-5p, hsa-miR-6837-3p, hsa-miR-30e-5p, hsa-miR-4496, hsa-miR-485-5p, hsa-miR-331-5p, hsa-miR-654-5p, hsa-miR-19a-3p, hsa-miR-6795-5p, hsa-miR-6780a-3p, hsa-miR-8087, hsa-miR-576-3p, hsa-miR-493-3p, hsa-miR-7157-5p, hsa-miR-190a-3p, hsa-miR-3160-5p, hsa-miR-4524b-3p, hsa-miR-3680-5p, hsa-miR-548bb-3p, hsa-miR-646,
hsa-miR-31-3p, hsa-miR-6737-3p, hsa-miR-6819-3p, hsa-miR-548f-5p, hsa-miR-6501-5p, hsa-miR-6835-3p, hsa-miR-1537-5p, hsa-miR-873-3p, hsa-miR-3927-5p, hsa-miR-27b-3p, hsa-miR-26b-5p, hsa-miR-3646, hsa-miR-4763-3p, hsa-miR-6732-5p, hsa-miR-4770, hsa-miR-4465, hsa-miR-3689a-5p, hsa-miR-8084, hsa-miR-200b-3p, hsa-miR-5697, hsa-miR-4272, hsa-miR-30b-5p, hsa-miR-3179, hsa-let-7d-5p, hsa-miR-6862-3p,
hsa-miR-4669, hsa-miR-139-3p, hsa-miR-6887-5p, hsa-miR-4279, hsa-miR-503-5p, hsa-miR-3960, hsa-miR-98-5p, hsa-miR-330-3p, hsa-miR-6756-5p, hsa-let-7c-5p, hsa-miR-4709-3p, hsa-miR-412-3p, hsa-miR-3926, hsa-miR-541-5p, hsa-miR-3168, hsa-miR-34a-5p, hsa-miR-548s, hsa-miR-1252-3p, hsa-miR-3064-3p, hsa-miR-185-5p, hsa-miR-6785-5p, hsa-miR-1229-3p, hsa-miR-4524b-5p, hsa-miR-519b-3p, hsa-miR-410-3p,
hsa-miR-3125, hsa-miR-6849-3p, hsa-miR-6782-5p, hsa-miR-193a-3p, hsa-miR-153-5p, hsa-miR-7854-3p, hsa-miR-6842-5p, hsa-miR-541-3p, hsa-miR-625-5p, hsa-miR-422a, hsa-miR-875-3p, hsa-miR-5787, hsa-miR-4736, hsa-miR-4651, hsa-miR-6848-3p, hsa-miR-619-3p, hsa-miR-4310, hsa-miR-23c, hsa-miR-608, hsa-miR-34b-3p, hsa-miR-6747-5p, hsa-miR-519a-3p, hsa-miR-1236-5p, hsa-miR-4704-3p, hsa-miR-6499-3p,
hsa-miR-21-5p, hsa-miR-6808-5p, hsa-miR-6778-3p, hsa-miR-5011-5p, hsa-miR-1199-5p, hsa-miR-208a-3p, hsa-miR-885-5p, hsa-miR-378a-3p, hsa-miR-6870-5p, hsa-miR-7113-3p, hsa-miR-3612, hsa-miR-29c-5p, hsa-miR-4308, hsa-miR-4723-5p, hsa-miR-155-5p, hsa-miR-4716-5p, hsa-miR-337-3p, hsa-miR-520a-5p, hsa-miR-4698, hsa-miR-6833-3p, hsa-miR-519c-3p, hsa-miR-6859-5p, hsa-miR-4258, hsa-miR-208b-3p, hsa-miR-635,
hsa-miR-548t-3p, hsa-miR-362-5p, hsa-miR-612, hsa-miR-7108-3p, hsa-miR-548h-3p, hsa-miR-30a-5p, hsa-miR-1245a, hsa-miR-4720-3p, hsa-miR-4476, hsa-miR-4716-3p, hsa-miR-7157-3p, hsa-miR-6124, hsa-miR-4773, hsa-miR-6801-3p, hsa-miR-1301-3p, hsa-miR-4303, hsa-miR-143-3p, hsa-miR-7849-3p, hsa-miR-650, hsa-miR-548aa, hsa-miR-6756-3p, hsa-miR-4292, hsa-miR-3657, hsa-miR-7110-5p, hsa-miR-4666b,
hsa-miR-6752-5p, hsa-miR-4753-3p, hsa-miR-548ac, hsa-miR-5011-3p, hsa-miR-202-5p, hsa-miR-5010-5p, hsa-miR-4252, hsa-miR-6817-5p, hsa-miR-587, hsa-miR-4472, hsa-miR-296-5p, hsa-miR-4447, hsa-miR-6826-3p, hsa-miR-192-5p, hsa-miR-374b-3p, hsa-miR-3925-5p, hsa-miR-6794-5p, hsa-miR-497-5p, hsa-miR-30d-5p, hsa-miR-6734-3p, hsa-miR-4646-3p, hsa-miR-6516-5p, hsa-miR-19b-3p, hsa-miR-4306, hsa-miR-4743-5p,
hsa-miR-15a-5p, hsa-miR-6810-3p, hsa-miR-548aj-5p, hsa-miR-4430, hsa-miR-4319, hsa-miR-615-3p, hsa-miR-3677-5p, hsa-miR-513a-5p, hsa-miR-1827, hsa-miR-3180-5p, hsa-miR-6774-5p, hsa-miR-515-5p, hsa-miR-200c-3p, hsa-miR-548d-3p, hsa-miR-3201, hsa-miR-3924, hsa-miR-8072, hsa-miR-142-5p, hsa-miR-1227-3p, hsa-miR-6837-5p, hsa-miR-125b-2-3p, hsa-miR-7106-5p, hsa-miR-186-5p, hsa-miR-877-5p, hsa-miR-139-5p,
hsa-miR-6786-5p, hsa-miR-4500, hsa-miR-15b-5p, hsa-miR-122b-3p, hsa-miR-378b, hsa-miR-7111-5p, hsa-miR-222-3p, hsa-miR-3916, hsa-miR-3187-5p, hsa-let-7e-5p, hsa-miR-4638-3p, hsa-miR-500b-5p, hsa-miR-3189-3p, hsa-miR-642b-3p, hsa-miR-3190-5p, hsa-miR-519e-5p, hsa-miR-6757-3p, hsa-miR-346, hsa-miR-3124-3p, hsa-miR-3689e, hsa-miR-567, hsa-let-7f-5p, hsa-miR-6894-5p, hsa-miR-525-5p, hsa-miR-361-5p,
hsa-miR-599, hsa-miR-6724-5p, hsa-miR-5009-5p, hsa-miR-378f, hsa-miR-4432, hsa-miR-4711-3p, hsa-miR-136-5p, hsa-miR-365a-3p, hsa-miR-548x-5p, hsa-miR-6766-5p, hsa-miR-593-5p, hsa-miR-4804-3p, hsa-miR-199a-5p, hsa-miR-192-3p, hsa-miR-6832-3p, hsa-miR-4769-3p, hsa-miR-6764-5p, hsa-miR-4741
